Organism: Homo sapiens
Source: ChEA3 tissue library, circulatory
Content: genes co-expressed with the factor in samples of this tissue

Co-expressed genes (300):
KIAA0825, KANSL1L, ZNF546, CCDC171, ZNF224, PPM1A, FBXL4, UBN2, RP11-504P24.3, ZNF529, ZNF780A, HACE1, ZNF788P, RBM12B, ZNF37BP, ZNF91, TBL1XR1, CCDC30, CARF, SMAD4, PLEKHA5, ZNF280D, ZNF891, MYO9A, ZNF264,
ZNF37A, ZNF441, SHPRH, ZBTB37, STXBP4, ZNF445, SMAD2, MKLN1, SLC35A3, ZBTB20, STK33, RABGAP1L, BMS1P1, ASPA, CTD-2311M21.2, ANKRD20A19P, EFCAB6, POU5F2, S100PBP, LNPEP, INO80D, C4BPB, BRWD1, ZNF680, CAPS2,
NHLRC2, EFHC1, ZNF471, ZNF439, KCNV1, ZNF621, PGBD2, N4BP2L2, AGO3, B3GAT1, CCDC125, ARID2, ARIH1, TRAPPC3L, ALG10B, POLR1HASP, LRIG2, EPS15, ERVW-1, SPATA6, GADL1, TMEM106B, TRMT9B, FGF13, ZDHHC15,
PTEN, CHRM5, CLN5, ZNF568, NF1, ZNF808, CDKL5, RP11-307A17.2, ZNF154, ZNF562, KLF8, CA5B, CPLANE1, ZNF605, NXNL2, UTS2B, ZNF670-ZNF695, ZNF844, SSBP2, PTBP2, PUS7L, SOX6, LCLAT1, HAPSTR1, TIGD1,
ARHGEF9, CCDC122, ZNF493, RP11-33B1.1, ZNF440, USF3, DDHD1, ZBTB44, TNRC6B, KMT2C, LCN15, VNN3P, RPAP2, MMS22L, TEX9, NCOA2, ZDHHC17, ZNF44, WTIP, SPEF2, CHD9, NOPCHAP1, DPY19L2P2, INTU, VPS13B,
ZNF736, PTAR1, CCDC144A, EYS, PHC3, MTRFR, MDM4, GAB1, GLB1L3, STARD9, AL023806.1, PDE6A, AC024560.3, CFAP69, MBD5, GARNL3, ZNF347, ZBTB25, SOX5, PURA, MAGI2, ZNF233, CYB5R5, ZNF638, GPR155,
JAK2, CATSPER2, EFCAB13, MED13, BAZ2B, PIAS2, ASB3, NBEAL1, GABPB2, SPATA6L, LHFPL5, CSMD3, PRDM5, ZC3H6, CYB5R4, WHAMMP2, DICER1, IGFL4, CLASP2, ZFP14, SERPINA10, ZNF548, CTD-2554C21.2, ZNF506, TDRD3,
CLOCK, SHC4, NEMP2, ZNF431, ZNF383, ANGEL2, POU2F1, FBXL20, FER, POLK, MINDY2, SCAND2P, GPATCH2L, TTC39B, PPIP5K2, BCO2, ZNF480, TCEANC2, ZSCAN30, CCDC148, ZNF667, ATXN3, TAC4, HELB, CCDC144BP,
KIR3DX1, GRIA1, UNC80, ZNF549, PCDHA4, AKR1B15, MYSM1, BLOC1S6, NPHP3, SYNE1, RP11-453N18.1, GALR1, RP11-455G16.1, USP45, CORIN, SLC60A2, NUDT16L2P, TPH2, HLA-DQA1, INPP4B, SYT15, SFT2D2, MGAT4C, TBC1D32, MLH3,
CROCCP3, KLRD1, ZNF717, ATAD2B, RUFY2, ANKLE1, POTEC, ASB4, PFN1P2, PCCA, CTD-2245F17.3, TMEM45A, ZNF611, SCAI, FAM241A, HIPK3, MUC20, DLG2, PPP1R12B, TTC34, EPPIN, MIPOL1, CCDC7, TET1, CNTLN,
PTPN4, WHAMMP3, EPM2AIP1, MTO1, TAOK1, FAM47E, ATP10B, CASD1, STK3, ZNF200, SRD5A1, LPP, ZNF814, BCLAF3, FRK, SMG1, LRRTM2, MON2, WFDC1, PIK3C3, AC008072.1, LRCH3, XRCC2, TAS2R13, DMTF1,
TMEM236, AP3B2, GOLGA2P5, RP11-646I6.3, INPP5B, ZNF527, RCOR3, TMC2, DELEC1, ATP9B, ORC4, B4GALNT2, CYP46A1, TMEM116, VPS13C, ACSM2A, HECTD2, ZNF234, MCF2L2, KIAA2012, TPRXL, ODF2L, EIF4E3, CHP2, ZYG11B

Transcription factor: ZNF780B (zinc finger protein 780B)
